Organism: Mus musculus
Source: singleCellBase
Tissue: Gastrocnemius muscle

Markers, PMID 31462499 (3):
Col1a1 Mfap5 Mgp

Cell type: Fibroblasts, Gastrocnemius muscle
Papers: Neutrophils promote tumor resistance to radiation therapy
